Organism: Xenopus tropicalis
Source: Gene Ontology annotations
Aspect: biological process
Evidence codes: ISS sequence or structural similarity

Genes annotated directly (1):
- sh3rf1 (SH3 domain containing ring finger 1): acts upstream of or within, ISS

Further genes annotated to more specific terms (1):
klhl25

GO term: regulation of CD4-positive, alpha-beta T cell differentiation
Any process that modulates the frequency, rate, or extent of CD4-positive, alpha-beta T cell differentiation.
Identifier: GO:0043370
Synonyms: regulation of CD4-positive T lymphocyte differentiation; regulation of CD4-positive T-cell differentiation; regulation of CD4-positive T-lymphocyte differentiation; regulation of CD4-positive, alpha beta T cell differentiation; regulation of CD4-positive, alpha beta T lymphocyte differentiation; regulation of CD4-positive, alpha beta T-cell differentiation
Parent terms: is a regulation of alpha-beta T cell differentiation; is a regulation of CD4-positive, alpha-beta T cell activation
Regulates: regulates CD4-positive, alpha-beta T cell differentiation
Child terms with annotated genes: regulation of CD4-positive, CD25-positive, alpha-beta regulatory T cell differentiation (1); positive regulation of CD4-positive, alpha-beta T cell differentiation (1)
